autosomal dominant auditory neuropathy 3
Xenopus tropicalis, Alliance of Genome Resources disease annotations

An autosomal dominant nonsyndromic deafness characterized by progressive hearing loss with inability to discriminate speech but preserved sensitivity to sound, preservation of outer hair cell function and abnormal or absent auditory brainstem responses and that has material basis in heterozygous mutation in the TMEM43 gene on chromosome 3p25.1.

Identifier: DOID:0112373
Synonyms: AUNA3
Parent terms: is a autosomal dominant nonsyndromic deafness; is a Auditory Neuropathy
Evidence codes: IEA electronic annotation

Associated genes (1):
- tmem43 (transmembrane protein 43): implicated via orthology, IEA based on TMEM43 (Hsa)
